Gene list: organophosphate biosynthetic process
Species: Homo sapiens
Database: Harmonizome dataset GO Biological Process Annotations 2023
Description: The chemical reactions and pathways resulting in the biosynthesis of deoxyribose phosphate, the phosphorylated sugar 2-deoxy-erythro-pentose. (Gene Ontology, GO_0090407)
Link: http://amigo.geneontology.org/amigo/term/GO_0090407
Set type: biological process
Association: gene-biological process associations from curated gene annotations
Measurement: association by literature curation

Genes (35):
- AGPAT3 (1-acylglycerol-3-phosphate O-acyltransferase 3)
- ITPKC (inositol-trisphosphate 3-kinase C)
- MOCOS (molybdenum cofactor sulfurase)
- IP6K3 (inositol hexakisphosphate kinase 3)
- IPPK (inositol-pentakisphosphate 2-kinase)
- G6PD (glucose-6-phosphate dehydrogenase)
- DCK (deoxycytidine kinase)
- AGPAT4 (1-acylglycerol-3-phosphate O-acyltransferase 4)
- FGF2 (fibroblast growth factor 2)
- CPS1 (carbamoyl-phosphate synthase 1)
- MBOAT1 (membrane bound glycerophospholipid O-acyltransferase 1)
- GPHN (gephyrin)
- PCYT2 (phosphate cytidylyltransferase 2, ethanolamine)
- ITPKA (inositol-trisphosphate 3-kinase A)
- IP6K2 (inositol hexakisphosphate kinase 2)
- PNPO (pyridoxamine 5'-phosphate oxidase)
- PPIP5K2 (diphosphoinositol pentakisphosphate kinase 2)
- TPK1 (thiamin pyrophosphokinase 1)
- FITM1 (fat storage inducing transmembrane protein 1)
- DDR2 (discoidin domain receptor tyrosine kinase 2)
- ITPKB (inositol-trisphosphate 3-kinase B)
- GALK2 (galactokinase 2)
- AGPAT5 (1-acylglycerol-3-phosphate O-acyltransferase 5)
- LPCAT1 (lysophosphatidylcholine acyltransferase 1)
- TPI1 (triosephosphate isomerase 1)
- FITM2 (fat storage inducing transmembrane protein 2)
- IP6K1 (inositol hexakisphosphate kinase 1)
- GK5 (glycerol kinase 5)
- GCK (glucokinase)
- PIP5K1A (phosphatidylinositol-4-phosphate 5-kinase type 1 alpha)
- PPIP5K1 (diphosphoinositol pentakisphosphate kinase 1)
- GK3 (glycerol kinase 3)
- IPMK (inositol polyphosphate multikinase)
- FADS1 (fatty acid desaturase 1)
- MOCS2 (molybdenum cofactor synthesis 2)
